intraciliary retrograde transport
Homo sapiens, Harmonizome dataset GO Biological Process Annotations 2023

The directed movement of large protein complexes along microtubules from the tip of a cilium (also called flagellum) toward the cell body, mediated by motor proteins. (Gene Ontology, GO_0035721)

Link: http://amigo.geneontology.org/amigo/term/GO_0035721
Set type: biological process
Association: gene-biological process associations from curated gene annotations
Measurement: association by literature curation

Genes (14):
- CILK1 (ciliogenesis associated kinase 1)
- DYNC2H1 (dynein cytoplasmic 2 heavy chain 1)
- DYNC2I1 (dynein 2 intermediate chain 1)
- DYNC2I2 (dynein 2 intermediate chain 2)
- DYNC2LI1 (dynein cytoplasmic 2 light intermediate chain 1)
- DYNLL1 (dynein light chain LC8-type 1)
- DYNLT2B (dynein light chain Tctex-type 2B)
- IFT122 (intraflagellar transport 122)
- IFT140 (intraflagellar transport 140)
- IFT43 (intraflagellar transport 43)
- TTC21A (tetratricopeptide repeat domain 21A)
- TTC21B (tetratricopeptide repeat domain 21B)
- WDR19 (WD repeat domain 19)
- WDR35 (WD repeat domain 35)
